# caudal fin morphogenesis

Organism: Danio rerio
Source: FishEnrichr library Phenotype GeneRIF Predicted zscore
Set type: genes predicted for the term from their co-expression with genes already linked to it

Genes (98):
abcc6a ajuba angptl2b atoh8 bmp2a boc ccdc80 ccn2a cdh2 cdon cldn5a col10a1a col11a2 col18a1a col2a1a col9a1b creb3l2 cxcl12b cyp26b1 dla dld dmrta2 dpt egf entpd5a
epha4a ephb4b ewsr1a fabp7a fgfr2 fgfr3 fn1a foxa2 frem1b fzd7a fzd8a gas6 gli1 gli2a gli2b gpc4 greb1 hapln1a her12 her2 her4.2 hes1 igf2b ihhb klf6a
lamb1a lfng loxl3b ltbp3 mafba mdka meox1 mespbb mgp mkxa mlc1 mmp14b net1 nog1 nog2 notch3 nr2e1 nr2f1a nrarpa ntn1b pard6gb plod1a prdm5 rasl11b s100b
s1pr1 scube3 sdc2 sec31a sema3d serpine1 shhb slc1a2b slc4a4a slit3 smad1 smo sox9a sp9 sparc sulf1 tbxta timp2a wls wnt16 wnt5b yap1 zeb1b
